TSPAN6 (Homo sapiens): relations recorded in curated interaction databases

TSPAN6 interacts with ACADVL (BioGRID) [PMID 33961781]; ACP3 (BioGRID) [PMID 33961781]; ALOX12B (BioGRID) [PMID 33961781]; ARG1 (BioGRID) [PMID 33961781]; ASIC4 (IntAct/BioGRID) [PMID 28514442, 33961781]; ATP1B1 (BioGRID) [PMID 33961781]; AZGP1 (BioGRID) [PMID 33961781]; CANX (BioGRID) [PMID 35271311]; CASP14 (BioGRID) [PMID 33961781]; CDS1 (IntAct/BioGRID) [PMID 28514442, 33961781]; CHD3 (IntAct/BioGRID/HPRD) [PMID 16169070]; CLEC5A (IntAct/BioGRID) [PMID 26186194, 28514442, 33961781]; CPA4 (BioGRID) [PMID 33961781]; CTSH (BioGRID) [PMID 33961781]; CTSV (BioGRID) [PMID 33961781]; EBP (BioGRID) [PMID 33961781]; EVA1C (IntAct/BioGRID) [PMID 26186194, 28514442, 33961781]; GDA (BioGRID) [PMID 33961781]; GHDC (BioGRID) [PMID 33961781]; GM2A (BioGRID) [PMID 33961781]; GPR141 (IntAct/BioGRID) [PMID 28514442, 33961781]; GSDMA (BioGRID) [PMID 33961781]; HSPA8 (BioGRID) [PMID 32687490]; IFIH1 (BioGRID) [PMID 22908223]; IMPA2 (BioGRID) [PMID 33961781].
TSPAN6 interacts with IVL (BioGRID) [PMID 33961781]; JUP (BioGRID) [PMID 33961781]; KDSR (BioGRID) [PMID 33961781]; KIR2DL4 (BioGRID) [PMID 33961781]; LCN2 (BioGRID) [PMID 33961781]; LRIF1 (BioGRID/HPRD) [PMID 16169070]; LRRTM1 (IntAct/BioGRID) [PMID 28514442, 33961781]; LYPD4 (IntAct/BioGRID) [PMID 28514442, 33961781]; MAVS (BioGRID) [PMID 22908223]; NSG2 (IntAct/BioGRID) [PMID 21900206]; PLBD1 (BioGRID) [PMID 33961781]; RAB14 (BioGRID) [PMID 35271311]; RIF1 (IntAct) [PMID 16169070]; RIGI (BioGRID) [PMID 22908223]; S100A16 (BioGRID) [PMID 33961781]; S100A7 (BioGRID) [PMID 33961781]; S100A7A (BioGRID) [PMID 33961781]; S100A8 (BioGRID) [PMID 33961781]; S100A9 (BioGRID) [PMID 33961781]; SCN4A (BioGRID) [PMID 33961781]; SDR9C7 (BioGRID) [PMID 33961781]; SERPINA12 (IntAct/BioGRID) [PMID 28514442, 33961781]; SERPINB3 (BioGRID) [PMID 33961781]; SERPINB4 (BioGRID) [PMID 33961781]; SERPINB8 (BioGRID) [PMID 33961781].
TSPAN6 interacts with SMTNL2 (BioGRID) [PMID 33961781]; STING1 (BioGRID) [PMID 22908223]; STUM (BioGRID) [PMID 33961781]; TGM1 (BioGRID) [PMID 33961781]; TMEM185A (IntAct/BioGRID) [PMID 26186194, 28514442, 33961781]; TMEM192 (BioGRID) [PMID 33545068]; TMEM30B (IntAct/BioGRID) [PMID 28514442, 33961781]; TNFRSF17 (IntAct/BioGRID) [PMID 28514442, 33961781]; TP53 (BioGRID) [PMID 32807901]; TSPAN15 (BioGRID) [PMID 33961781]; UQCR10 (BioGRID) [PMID 33961781]; VNN2 (IntAct/BioGRID) [PMID 28514442, 33961781]; WDFY1 (BioGRID) [PMID 33961781].